Organism: Homo sapiens
Source: Enrichr library DisGeNET
Set type: genes associated with a disease
Resource: https://www.disgenet.org

Genes (38):
IL10 CS GAST FKBP10 KDM5B GPR4 BAGE ILK AMH HPSE SEN6 CCND1 GNE IL6ST ERBB2 IL7 NBR1 SLC2A4 LRPPRC PRSS3 TP53 HLA-G SOHLH2 FHIT LGMN
SRSF3 NQO1 IL16 SHBG IL11RA CLIC1 SELENBP1 BMP2 EPB41L3 EGFR MUC16 OPCML HIF1A

Gene set: Benign Ovarian Neoplasm
